Phenotype: short sternum
Species: Mus musculus
Database: Mouse Genome Informatics, Mammalian Phenotype annotations of single-gene genotypes
Description: reduced length of the long flat bone of the chest which articulates with clavicle and first seven rib pairs
Identifier: MP:0004321
Synonyms: decreased sternum length
Parent terms: is a abnormal sternum morphology

Genes whose perturbation gives this phenotype (30):
- Gli2 (GLI-Kruppel family member GLI2): Gli2<tm1Alj>/Gli2<tm1Alj> PMID:9006072
- Myog (myogenin): Myog<tm1Whk>/Myog<tm1Whk> PMID:8393145; Myog<tm2Whk>/Myog<tm2Whk> PMID:10075840
- Fat4 (FAT atypical cadherin 4): Fat4<tm1.1Hmc>/Fat4<tm1.1Hmc> PMID:21303848
- Dchs1 (dachsous cadherin related 1): Dchs1<tm1.2Irv>/Dchs1<tm1.2Irv> PMID:21303848
- Sik3 (SIK family kinase 3): Sik3<tm1Htake>/Sik3<tm1Htake> PMID:22318228
- Smarcad1 (SNF2 related chromatin remodeling ATPase with DExD box 1): Smarcad1<tm1Gos>/Smarcad1<tm1Gos> PMID:10415348
- sc (screwtail): sc/sc
- Zeb1 (zinc finger E-box binding homeobox 1): Zeb1<tm2Yhi>/Zeb1<tm2Yhi> PMID:9389660
- Pds5b (PDS5 cohesin associated factor B): Pds5b<tm1Jmi>/Pds5b<tm1Jmi> PMID:17652350
- Sulf1 (sulfatase 1): Sulf1<Gt(XM190)Byg>/Sulf1<Gt(XM190)Byg> PMID:18213582
- Psen1 (presenilin 1): Psen1<tm1Shn>/Psen1<tm1Shn> PMID:9160754
- Col27a1 (collagen, type XXVII, alpha 1): Col27a1<tm1.2Rpbh>/Col27a1<tm1.2Rpbh> PMID:22206015
- Pthlh (parathyroid hormone-like peptide): Pthlh<tm1Hmk>/Pthlh<tm1Hmk> PMID:8314082
- Ccn2 (cellular communication network factor 2): Ccn2<tm1Kml>/Ccn2<tm1Kml> PMID:12736220
- Gli3 (GLI-Kruppel family member GLI3): Gli3<Xt-3H>/Gli3<+> PMID:5806166
- Sox9 (SRY (sex determining region Y)-box 9): Sox9<tm1Crm>/Sox9<+> PMID:11371614
- Bpnt2 (3'(2'), 5'-bisphosphate nucleotidase 2): Bpnt2<Gt(RST634)Byg>/Bpnt2<Gt(RST634)Byg> PMID:18695242; Bpnt2<tm1.2Aros>/Bpnt2<tm1.2Aros> PMID:30865697
- Mks1 (MKS transition zone complex subunit 1): Mks1<krc>/Mks1<krc> PMID:19776033
- Fgf9 (fibroblast growth factor 9): Fgf9<Eks>/Fgf9<Eks> PMID:12140681
- Sox5 (SRY (sex determining region Y)-box 5): Sox5<tm1Vlf>/Sox5<tm1Vlf> PMID:11702786
- Tmem107 (transmembrane protein 107): Tmem107<schlei>/Tmem107<schlei> PMID:22698544
- En1 (engrailed 1): En1<tm1Alj>/En1<tm1Alj> PMID:7925010; En1<em1Smun>/En1<em1Smun> PMID:33568816
- Igf2r (insulin-like growth factor 2 receptor): Igf2r<tm1Wag>/Igf2r<tm1Wag> PMID:7984240
- Psip1 (PC4 and SFRS1 interacting protein 1): Psip1<Gt(betageo)1Hgs>/Psip1<Gt(betageo)1Hgs> PMID:16980622
- Chuk (conserved helix-loop-helix ubiquitous kinase): Chuk<tm1Mka>/Chuk<tm1Mka> PMID:10195896
- Trps1 (transcriptional repressor GATA binding 1): Trps1<tm1Ymur>/Trps1<tm1Ymur> PMID:17997399
- Fgfrl1 (fibroblast growth factor receptor-like 1): Fgfrl1<tm1.1Ptew>/Fgfrl1<tm1.1Ptew> PMID:19383940
- Cacna1s (calcium channel, voltage-dependent, L type, alpha 1S subunit): Cacna1s<mdg>/Cacna1s<mdg> PMID:14300095
- Myf5 (myogenic factor 5): Myf5<tm1Jae>/Myf5<tm1Jae> PMID:1423602
- Irf6 (interferon regulatory factor 6): Irf6<Gt(OST398253)Lex>/Irf6<Gt(OST398253)Lex> PMID:17041601
